ATP transmembrane transporter activity
Candida albicans SC5314, Gene Ontology annotations

Enables the transfer of ATP, adenosine triphosphate, from one side of a membrane to the other.

Identifier: GO:0005347
Parent terms: is a adenine nucleotide transmembrane transporter activity; is a purine ribonucleotide transmembrane transporter activity
Child terms with annotated genes: ATP:ADP antiporter activity (1)
Aspect: molecular function
Evidence codes: IBA biological aspect of ancestor

Genes annotated directly: enables, IBA (6):
- CAALFM_C504170WA (uncharacterized protein)
- CAALFM_C209510CA (Ca(2+)-binding ATP:ADP antiporter)
- CAALFM_C304630WA (uncharacterized protein)
- LEU5 (coenzyme A transporter)
- CAALFM_C204180CA (uncharacterized protein)
- CAALFM_C206520CA (thiamine transporter)

Further genes annotated to more specific terms (1):
- PET9 (ADP/ATP carrier protein)
